# epoxide metabolic process (GO:0097176)

Organism: Homo sapiens
Source: miEAA, GO Annotations indirect mature

microRNAs (42):
- hsa-miR-1306-5p
- hsa-miR-26b-3p
- hsa-miR-29b-3p
- hsa-miR-6741-3p
- hsa-miR-4436a
- hsa-miR-26b-5p
- hsa-miR-6888-3p
- hsa-miR-5683
- hsa-miR-1470
- hsa-miR-6871-3p
- hsa-miR-29c-3p
- hsa-miR-2116-5p
- hsa-miR-4685-3p
- hsa-miR-4700-3p
- hsa-miR-3127-3p
- hsa-miR-4287
- hsa-miR-130b-5p
- hsa-miR-6809-3p
- hsa-miR-29a-3p
- hsa-miR-6873-3p
- hsa-miR-942-5p
- hsa-miR-4469
- hsa-miR-6756-3p
- hsa-miR-4667-3p
- hsa-miR-193b-3p
- hsa-miR-5000-3p
- hsa-miR-5682
- hsa-miR-4753-3p
- hsa-miR-5088-3p
- hsa-miR-7110-3p
- hsa-miR-4743-3p
- hsa-miR-6817-3p
- hsa-miR-4768-5p
- hsa-miR-3117-5p
- hsa-miR-7113-3p
- hsa-miR-6867-3p
- hsa-miR-1197
- hsa-miR-6845-3p
- hsa-miR-660-3p
- hsa-miR-600
- hsa-miR-4778-5p
- hsa-miR-6833-3p
